Organism: Danio rerio
Source: Gene Ontology annotations
Aspect: biological process
Evidence codes: IBA biological aspect of ancestor; IEA electronic annotation

Genes annotated directly (6):
- ercc3 (ERCC excision repair 3, TFIIH core complex helicase subunit): involved in, IEA; IBA
- gtf2h5 (general transcription factor IIH subunit 5): involved in, IEA
- gtf2e1 (general transcription factor IIE subunit 1): involved in, IEA; IBA
- taf6l (TAF6-like RNA polymerase II, p300/CBP-associated factor (PCAF)-associated factor): involved in, IEA
- gtf2f2a (general transcription factor IIF subnit 2a): involved in, IEA; IBA
- gtf2f1 (general transcription factor IIF subunit 1): involved in, IEA

Genes annotated directly: involved in, IBA (9):
- gtf2h3 (general transcription factor IIH subunit 3)
- med8 (mediator complex subunit 8)
- polr2b (RNA polymerase II subunit B)
- polr2d (RNA polymerase II subunit D)
- polr2g (RNA polymerase II subunit G)
- polr2i (RNA polymerase II subunit I)
- taf2 (TAF2 RNA polymerase II, TATA box binding protein (TBP)-associated factor)
- taf4b (TAF4B RNA polymerase II, TATA box binding protein (TBP)-associated factor)
- taf8 (TAF8 RNA polymerase II, TATA box binding protein (TBP)-associated factor)

Further genes annotated to more specific terms (13):
apex1 ints10 ints11 ints12 ints15 ints2 ints3 ints4 ints6l ints7 phf2 taf1 taf9

GO term: transcription initiation at RNA polymerase II promoter
A transcription initiation process that takes place at a RNA polymerase II gene promoter. Messenger RNAs (mRNA) genes, as well as some non-coding RNAs, are transcribed by RNA polymerase II.
Identifier: GO:0006367
Synonyms: transcription initiation from Pol II promoter; transcription initiation from RNA polymerase II promoter
Parent terms: is a DNA-templated transcription initiation; part of transcription by RNA polymerase II
Child terms with annotated genes: transcription initiation-coupled chromatin remodeling (2); RNA polymerase II preinitiation complex assembly (4); RNA polymerase II transcription initiation surveillance (9)
